Organism: Candida tropicalis MYA-3404
Source: Gene Ontology annotations
Aspect: biological process
Evidence codes: IEA electronic annotation

Genes annotated directly (1):
- JEN1 (Jen1p): acts upstream of or within, IEA

GO term: lactate transport
The directed movement of lactate into, out of or within a cell, or between cells, by means of some agent such as a transporter or pore. Lactate is 2-hydroxypropanoate, CH3-CHOH-COOH; L(+)-lactate is formed by anaerobic glycolysis in animal tissues, and DL-lactate is found in sour milk, molasses and certain fruit juices.
Identifier: GO:0015727
Parent terms: is a monocarboxylic acid transport; is a organic hydroxy compound transport
